Organism: Caenorhabditis elegans
Source: Alliance of Genome Resources disease annotations
Evidence codes: IEA electronic annotation

Associated genes (1):
- ref-2 (Zinc finger transcription factor ref-2): implicated via orthology, IEA based on ZIC3 (Hsa)

Disease: visceral heterotaxy 1
A visceral heterotaxy that is characterized by randomization of the placement of visceral organs, including the heart, lungs, liver, spleen, and stomach and that has material basis in mutation in the ZIC3 gene on chromosome Xq26.
Identifier: DOID:0051016
Synonyms: congenital heart defects, multiple types, 1, X-Linked; dextrocardia with other cardiac malformations; Heterotaxy, Visceral, 1, X-Linked; Heterotaxy, Visceral, X-Linked; HTX1; laterality, X-linked
Parent terms: is a visceral heterotaxy; is a X-linked recessive disease; is a Congenital Heart Defects, X-Linked; is a Congenital Heart Defects, Multiple Types; is a dextrocardia
